glycogen degradation pathway
Rattus norvegicus, Rat Genome Database Pathway Ontology annotations

Those metabolic reactions involved in the breakdown of glycogen to glucose-6-phosphate. Glucose-6-phosphate can then be dephosphorylated to glucose or it can be utilized via glycolysis for energy production; an alternative pathway of G6P utilization is the oxidative phase of the pentose phosphate shunt. A small percentage of glucose-6-phosphate can be converted to hexosamines.

Identifier: PW:0000534
Parent terms: is a glycogen metabolic pathway; is a glucose biosynthesis pathway
Evidence codes: IDA direct assay; IMP mutant phenotype; ISO sequence orthology

Genes annotated directly (23):
- Agl (amylo-alpha-1,6-glucosidase and 4-alpha-glucanotransferase): IDA PMID:15180797; IMP PMID:11766064
- Calm1 (calmodulin 1): ISO PMID:10487978
- Calm2 (calmodulin 2): ISO PMID:10487978
- Calm3 (calmodulin 3): ISO PMID:10487978
- Pgm1 (phosphoglucomutase 1): ISO PMID:9549096
- Pgm2 (phosphoglucomutase 2): ISO PMID:9549096
- Pgm3 (phosphoglucomutase 3): ISO PMID:9549096
- Phka1 (phosphorylase kinase regulatory subunit alpha 1): ISO PMID:10487978
- Phka2 (phosphorylase kinase regulatory subunit alpha 2): ISO PMID:10487978
- Phkb (phosphorylase kinase regulatory subunit beta): ISO PMID:10487978
- Phkg1 (phosphorylase kinase catalytic subunit gamma 1): ISO PMID:10487978
- Phkg2 (phosphorylase kinase catalytic subunit gamma 2): ISO PMID:10487978
- Ppp1ca (protein phosphatase 1 catalytic subunit alpha): IDA PMID:7720853; ISO PMID:14715909
- Ppp1cb (protein phosphatase 1 catalytic subunit beta): IDA PMID:7720853; ISO PMID:14715909
- Ppp1cc (protein phosphatase 1 catalytic subunit gamma): ISO PMID:14715909
- Ppp1r3a (protein phosphatase 1, regulatory subunit 3A): ISO PMID:14715909
- Ppp1r3b (protein phosphatase 1, regulatory subunit 3B): IDA PMID:11716774; IDA PMID:7720853; ISO PMID:14715909
- Ppp1r3c (protein phosphatase 1, regulatory subunit 3C): IDA PMID:11716774
- Ppp1r3d (protein phosphatase 1, regulatory subunit 3D): IDA PMID:11716774
- Ppp1r3e (protein phosphatase 1, regulatory subunit 3E): IDA PMID:15752363
- Pygb (glycogen phosphorylase B): ISO PMID:11340058; ISO PMID:1544539
- Pygl (glycogen phosphorylase L): IDA PMID:15138155; IDA PMID:16125296; ISO PMID:11340058; 1 more
- Pygm (glycogen phosphorylase, muscle associated): IDA PMID:11692172; ISO PMID:11340058; ISO PMID:1544539
